Organism: Homo sapiens
Source: ChEA3 tissue library, upper GI
Content: genes co-expressed with the factor in samples of this tissue

Co-expressed genes (300):
NYAP1, KRT18P36, RP11-240B13.2, LGI3, YWHAZP6, RP11-435F17.1, MRGPRX1, SUMO1P1, SGO1P2, RPL5P27, MEMO1P3, RP11-71H17.1, MRGPRX2, RP11-255M6.1, EEF1A1P36, PAQR9, RPS4XP14, PDCL3P6, LHX2, MYL12BP2, RPL9P31, ICE1, DDO, GCM2, NXT1P1,
RPA4, NDUFB4P1, PLCD3, SLC25A39P1, EEF1A1P19, NALF2, CTD-3066C23.1, TBX4, RP11-94D20.1, RP11-417L14.1, ACTBP11, CBLN3, SECTM1, PARL, SHLD2P1, RP11-1042B17.2, HOXB9, AC013470.6, EIF4BP6, RAB11FIP5, PPP1CA, MYH1, FAM120A, RRAS2, SHMT2,
CCT3, QSOX2, CNTN6, HDGF, RP11-603B24.2, LRRC14, EPB41L1, LPCAT1, UTP4, TSSK5P, FAM53A, VAX2, TSSK6, KRTAP5-4, MYC, FIBCD1, ELAVL2, RP11-262H14.5, HMX1, YBX1, RP11-85G20.1, PFDN6, TTC7A, C14orf93, HOXD13,
SIRPB2, SSTR5, RP4-641G12.4, HOXD11, ALYREF, U2AF2, RP11-989E6.13, TEX19, AL021546.6, IQCJ-SCHIP1, SAPCD2, GJA3, COL17A1, ULBP3, NEK2P4, RP11-146E13.5, POTEF, DYNLL2, SLC9A3P2, PRKXP1, DHTKD1, XRCC6P2, FSCN1, CS, RTKN,
CYP26C1, PAX7, HNRNPA3P12, GNB2, HOXC10, PRNP, RP11-781E19.1, CDH3, LMNA, IRX2-DT, TLX1, SLC7A5, DTX1, SLC39A1, CCT5, TMEM250, EEF1A2, GAPDHP1, SSU72L2, SRP9P1, SMOX, KRT9, ALX4, ARHGDIA, GEMIN8P4,
SSU72L5, ITGA6, ALG1L6P, YWHAG, RP11-244F12.1, MAP10, ANXA2P1, SCD, CENPB, SUMF2, CCT6A, LHX3, POM121, SCRT1, BCAP31, PWP2, KRT74, MTSS2, ATP6V1C1, GOT2, TIGD3, ZNF646, SLC25A5P5, EMX1, TMEM198,
PKM, RP5-961K14.1, KRT8P14, FAM8A1, SNRPFP1, RP11-500M8.7, KLK14, CSE1L, ASS1, YBX1P2, YWHAZP2, RUMY3, CCAR2, C1QL4, EEF1A1P16, EFNA2, UBQLN4P1, YWHAZP4, TAF9, VOPP1, VAV2, FOXM1, PXN, NSMF, NCAPH2,
EGFR, DUSP5P1, PSME2P2, HOXD12, STARD7, ZNF488, TEKTIP1, USH1C, MSN, RP11-567G24.1, RPS6KA1, RANGAP1, BPNT2, NECAB2, MTX1LP, CAPRIN1, EIF5A, HOXC13, WNT3A, RP11-630I5.1, GPI, PPP1R26, TENM3, PSPHP1, ACTL8,
SCDP1, LMNB1, ABHD17AP4, EIF4H, SULF2, LAMA5, CCT5P2, PFN1, TMCO4, CAPN1, AGRN, EIF4A1P10, ACTBP1, SLC3A2, CAV1, EBNA1BP2, MARS1, HNRNPA1P43, EIF3B, UGT1A3, OLR1, CTD-2033A16.2, USH1G, RP11-5P18.10, RP11-302I18.1,
SLC7A8, PRPS1P2, GAPDHP65, GART, EIF4A1P7, HNRNPA3P10, PLK1, ZNF572, ACTBP2, AHCY, XRCC6P5, FAM3C2P, HNRNPAB, RP11-80H5.5, KRT8P18, KRT8P13, MYBL2, RPS4XP18, MYOF, AJUBA, INHA, RP11-156G14.6, LGALS3BP, HMGA1P1, RP11-815J4.7,
CHCHD2, GAPDHP38, OXCT2, CENPA, RP11-565P22.6, SNAPC4, TVP23C-CDRT4, RP11-61N20.3, HNRNPA1P26, FAM201B, RASSF9, PADI3, PSMD2, TPX2, HSPD1P5, AGPS, HNRNPA1P8, KCNJ5-AS1, PUF60, RP11-540B6.2, CCDC187, HSPE1P3, AARS1, GAPDHP58, TBL1Y,
RPS6KA4, PCNPP1, CCT6P2, RPL7AP58, NDC1, PLRG1, CDC25B, SENP3-EIF4A1, JMJD7, MCM7, MORC2, TRIM28, ATP1A1, TP53TG5, RANP1, EIF5AP4, CHCHD2P8, SNX5P1, GAPDHP69, RP11-274B21.4, RPL7P57, NOLC1, ITGB4, PKDREJ, PLEC

Transcription factor: ZNF48 (zinc finger protein 48)
